Lymphoma_Piccaluga07_214genes
Homo sapiens, GeneSigDB

Table 2S. Genes down-regulated in AILT vs. normal T-lymphocytes (corresponding to CD4+  CD8+ and HLA-DR+ elements)

Tissue: Lymphoma
Study organism: Human
Platform: affy_U133Plus2
Source paper: PMID 18006812, TableS21

Genes (140):
- MOAP1 (modulator of apoptosis 1)
- IER5 (immediate early response 5)
- TIPARP (TCDD inducible poly(ADP-ribose) polymerase)
- CREM (cAMP responsive element modulator)
- TOB1 (transducer of ERBB2, 1)
- ZNF331 (zinc finger protein 331)
- TUBB2A (tubulin beta 2A class IIa)
- GADD45A (growth arrest and DNA damage inducible alpha)
- SNORD3C (small nucleolar RNA, C/D box 3C)
- REL (REL proto-oncogene, NF-kB subunit)
- PNPLA8 (patatin like domain 8, phospholipase A2)
- PMAIP1 (phorbol-12-myristate-13-acetate-induced protein 1)
- NDUFA10 (NADH:ubiquinone oxidoreductase subunit A10)
- HIPK1 (homeodomain interacting protein kinase 1)
- CHD2 (chromodomain helicase DNA binding protein 2)
- JMY (junction mediating and regulatory protein, p53 cofactor)
- FOSB (FosB proto-oncogene, AP-1 transcription factor subunit)
- PIGA (phosphatidylinositol glycan anchor biosynthesis class A)
- PRNP (prion protein (Kanno blood group))
- DUSP4 (dual specificity phosphatase 4)
- ZBTB24 (zinc finger and BTB domain containing 24)
- IRS2 (insulin receptor substrate 2)
- RAPGEF6 (Rap guanine nucleotide exchange factor 6)
- CBX4 (chromobox 4)
- RP11-24B21.1
- FOSL2 (FOS like 2, AP-1 transcription factor subunit)
- NAMPTP1 (nicotinamide phosphoribosyltransferase pseudogene 1)
- PTGER4 (prostaglandin E receptor 4)
- TP53INP2 (tumor protein p53 inducible nuclear protein 2)
- THAP2 (THAP domain containing 2)
- ING3 (inhibitor of growth family member 3)
- KLF6 (KLF transcription factor 6)
- PER1 (period circadian regulator 1)
- PDE4D (phosphodiesterase 4D)
- ID2 (inhibitor of DNA binding 2)
- FBXO33 (F-box protein 33)
- AMD1 (adenosylmethionine decarboxylase 1)
- MCL1 (MCL1 apoptosis regulator, BCL2 family member)
- CD6 (CD6 molecule)
- HAUS3 (HAUS augmin like complex subunit 3)
- SIK3 (SIK family kinase 3)
- FOXP1 (forkhead box P1)
- SLC2A3 (solute carrier family 2 member 3)
- PCIF1 (phosphorylated CTD interacting factor 1)
- RGS2 (regulator of G protein signaling 2)
- CD69 (CD69 molecule)
- RGCC (regulator of cell cycle)
- JUN (Jun proto-oncogene, AP-1 transcription factor subunit)
- EIF1 (eukaryotic translation initiation factor 1)
- ZBTB10 (zinc finger and BTB domain containing 10)
- EPC1 (enhancer of polycomb 1)
- B3GNT2 (UDP-GlcNAc:betaGal beta-1,3-N-acetylglucosaminyltransferase 2)
- SNORD22 (small nucleolar RNA, C/D box 22)
- BABAM2 (BRISC and BRCA1 A complex member 2)
- NR4A3 (nuclear receptor subfamily 4 group A member 3)
- ZFC3H1 (zinc finger C3H1-type containing)
- SBDS (SBDS ribosome maturation factor)
- SRSF5 (serine and arginine rich splicing factor 5)
- JMJD1C (jumonji domain containing 1C)
- ZFAND5 (zinc finger AN1-type containing 5)
- SON (SON DNA and RNA binding protein)
- SMURF2 (SMAD specific E3 ubiquitin protein ligase 2)
- RP11-347C12.2
- PELI1 (pellino E3 ubiquitin protein ligase 1)
- BTG1 (BTG anti-proliferation factor 1)
- STK17B (serine/threonine kinase 17b)
- KDM3A (lysine demethylase 3A)
- KDM6B (lysine demethylase 6B)
- KLF10 (KLF transcription factor 10)
- C6orf62 (chromosome 6 open reading frame 62)
- GATA3 (GATA binding protein 3)
- RNF139 (ring finger protein 139)
- GABARAPL3 (GABA type A receptor associated protein like 3 (pseudogene))
- KLF4 (KLF transcription factor 4)
- GADD45B (growth arrest and DNA damage inducible beta)
- CLK1 (CDC like kinase 1)
- COG3 (component of oligomeric golgi complex 3)
- H2AC19 (H2A clustered histone 19)
- RGS1 (regulator of G protein signaling 1)
- SIK1 (salt inducible kinase 1)
- DUSP2 (dual specificity phosphatase 2)
- TSC22D2 (TSC22 domain family member 2)
- MAP3K8 (mitogen-activated protein kinase kinase kinase 8)
- IDS (iduronate 2-sulfatase)
- RNF11 (ring finger protein 11)
- PPP1R15A (protein phosphatase 1 regulatory subunit 15A)
- MYNN (myoneurin)
- IKZF5 (IKAROS family zinc finger 5)
- CNST (consortin, connexin sorting protein)
- EIF4G3 (eukaryotic translation initiation factor 4 gamma 3)
- DNAJB6 (DnaJ heat shock protein family (Hsp40) member B6)
- G3BP2 (G3BP stress granule assembly factor 2)
- TNFAIP3 (TNF alpha induced protein 3)
- RNF103 (ring finger protein 103)
- CNOT6L (CCR4-NOT transcription complex subunit 6 like)
- LY9 (lymphocyte antigen 9)
- OPA1 (OPA1 mitochondrial dynamin like GTPase)
- SLC30A1 (solute carrier family 30 member 1)
- EIF5 (eukaryotic translation initiation factor 5)
- CCNL1 (cyclin L1)
- PTP4A1 (protein tyrosine phosphatase 4A1)
- SUCO (SUN domain containing ossification factor)
- MXD1 (MAX dimerization protein 1)
- TSC22D3 (TSC22 domain family member 3)
- AREG (amphiregulin)
- SETD2 (SET domain containing 2, histone lysine methyltransferase)
- CCDC59 (coiled-coil domain containing 59)
- WIPF1 (WAS/WASL interacting protein family member 1)
- DUSP10 (dual specificity phosphatase 10)
- YPEL5 (yippee like 5)
- AC058791.2
- IFRD1 (interferon related developmental regulator 1)
- H3-3B (H3.3 histone B)
- CSGALNACT2 (chondroitin sulfate N-acetylgalactosaminyltransferase 2)
- JUND (JunD proto-oncogene, AP-1 transcription factor subunit)
- TMX4 (thioredoxin related transmembrane protein 4)
- PHF1 (PHD finger protein 1)
- NR4A2 (nuclear receptor subfamily 4 group A member 2)
- AC079305.10
- ETNK1 (ethanolamine kinase 1)
- DDX3X (DEAD-box helicase 3 X-linked)
- PPP1R15B (protein phosphatase 1 regulatory subunit 15B)
- HECA (HECA ribonucleoprotein granule regulator)
- IRF2BP2 (interferon regulatory factor 2 binding protein 2)
- BCL10 (BCL10 immune signaling adaptor)
- ZFP36 (ZFP36 zinc finger CCCH-type)
- PPP4R3B (protein phosphatase 4 regulatory subunit 3B)
- MGAT4A (alpha-1,3-mannosyl-glycoprotein 4-beta-N-acetylglucosaminyltransferase A)
- PTP4A2 (protein tyrosine phosphatase 4A2)
- TRA2B (transformer 2 beta homolog)
- CHD1 (chromodomain helicase DNA binding protein 1)
- TSPYL2 (TSPY like 2)
- SARAF (store-operated calcium entry associated regulatory factor)
- MPZL3 (myelin protein zero like 3)
- AC019131.1
- CSRNP1 (cysteine and serine rich nuclear protein 1)
- RSRC2 (arginine and serine rich coiled-coil 2)
- TTC7A (tetratricopeptide repeat domain 7A)
- ZFAND2A (zinc finger AN1-type containing 2A)
- MYLIP (myosin regulatory light chain interacting protein)
